Transcription factor: DMRT1 (doublesex and mab-3 related transcription factor 1)
Species: Homo sapiens
Database: ChEA3 tissue library, all tissues
Content: genes co-expressed with the factor in samples of this tissue

Co-expressed genes (300):
GFRA3, CHCT1, VN1R87P, EVC2, GPHA2, FAM162B, DCAF4L2, ANHX, CXorf58, RNF212B, OR7E26P, LUZP4, GIP, DSCC1, YY2, DAZL, RP11-397G17.1, SOHLH1, RNF17, MATR3, GMFB, ERAS, TDRD10, SPG7, MAP7D2,
RNPEP, AC118758.1, SMC1B, NANOS3, PGBD1, ANKRD26P1, AC078899.3, KCNV2, CYP4F32P, GRPEL2, BTG3, HORMAD1, HENMT1, PHF13, EPB41L5, MAP7D3, RP11-310H4.6, AL590762.7, C19orf84, CNTLN, MAEL, RP11-126O22.1, SLC66A3, CCDC117, STAM,
CHRNA7, KRT17P4, OR7E101P, KATNA1, ELAVL2, ZRANB3, PDPN, CT45A6, UTF1, USP28, ASRGL1, HELLS, PIWIL2, SMARCE1P1, RTBDN, SHQ1, RP11-1217F2.22, RPSA, ZNF534, MAGEB1, CDCA5, FGF23, BEND4, SMC3, IPO11,
DLX4, RAB28, MAPDA, PABPC1P1, CBL, CT45A9, ABHD18, ANKRD30BP3, PKD1L2, DDX4, FOXI3, NPFFR1, RP11-274J7.3, TEAD4, CLSPN, RNFT1, SLC16A10, PSORS1C2, TTC21B, BARX1, FGF18, HMGB1P21, DONSON, TANGO6, FAM9C,
ZNF492, LATS1, PTPN12, AC079355.1, CTD-2537I9.19, EPB41L4A, LRTOMT, TRIM45, IQCF1, ARID2, ZNF367, ZRSR2P1, NANOGP1, MAFF, RPL35AP23, SUGCT, LIM2, ZNF548, SESTD1, MESP2, ZNF654, CTD-2528L19.4, EIF4EP3, TSPY2, ELOBP2,
EPB41L4B, SFMBT1, MTRF1, RPL23AP66, SUGT1, NAA50, DCAF4L1, SS18L1, OR7E156P, HERC5, RASGEF1B, QSER1, ESCO2, RP11-325O24.5, CTD-2021A8.2, THAP8, ABRAXAS1, CDCA7L, TMEM245, RP5-1198O20.5, EEF1A1P41, DDIAS, DSN1, ZNF829, FAM227B,
DOCK11, RBMXL2, PYY, PDE6B, CENPH, CHRNB4, ZNF519, C4orf51, DPF1, TDRD12, NCKAP1, CYP20A1, SOX4, MKRN1, HSPH1, SLC4A7, PAICSP5, AC156455.2, ZNF99, PNLDC1, SLF1, SPESP1, RAD54B, SLC35A5, ZNF624,
DSTNP2, PABPC1P11, SPATS2, TDP2, YAF2, SELENOI, RP11-848P1.9, FAM182B, MSL3B, NAA30, SMYD4, ZYG11A, CCDC191, UTP18, TMEM38B, S100PBP, GALC, TSPAN6, BCAS2P1, ZNF442, FAM221A, SPIDR, ZBTB8B, MCF2L2, HROB,
MTRFR, HAUS1, RPSAP39, AC013439.4, MEIOB, SLC25A16, SLC2A14, MOGAT3, PABIR3, AC005094.2, MIR1915HG, LHFPL5, ANAPC7, PCYOX1, RP11-77G22.2, TCL1A, CYP2R1, LINC00265-2P, GTF2IP7, TEX11, OLA1P2, C8orf76, TPGS2, BRIP1, ZWILCH,
GJA4, PRRG3, CCT2, DND1, CCDC144A, EIF3L, TFCP2L1, CDC37L1, RPSAP24, RP11-241F15.10, SVBP, RP11-274B21.3, BICD1, TMEM14B, SYT5, RP11-15J10.1, AKAP11, RPSAP7, IMPA1P1, RAB39A, CFAP92, RNF215, ACOT4, GABPB2, ZNF74,
CDK2AP1, ZNF676, DLEU1, TCF23, CTD-2021A8.3, GEMIN6, MORN3, ZFAT, RTRAF, PDCD2L, B3GAT2, PIWIL1, RP11-174O3.3, BRDT, AHSA1, NUDT11, HAUS8, SPC25, RP11-307A17.2, DDI1, SRSF12, SMYD3, RPA4, CTD-2545M3.6, PLEKHB2,
RUVBL1, ACADM, FGF14, POLB, OR7D2, EIF1AY, FBXL18, TSNAX, RP11-346J10.2, IFT38, COX18, SLC9A4, GPR4, TSPY8, GJD2, PWWP2A, AC005176.2, ARHGEF26, ZNF765, CHEK1, IGSF5, TRIM60, RFXAP, RHOXF1P3, CCNO
